HOXB7 human tf ARCHS4 coexpression
Homo sapiens, Enrichr library ARCHS4 TFs Coexp

Set type: genes whose expression correlates most with the named gene across public RNA-seq samples
Resource: http://amp.pharm.mssm.edu/archs4

Genes (299):
RP1-140K8.2 RPS19BP1 RPL23AP37 TRBV28 CCDC89 RP11-328L11.1 RPSAP18 NPIPA7 MRPS21P3 RP11-77K12.1 EEF1B2P4 GAPDHP72 RPL31P11 RP11-401L13.4 NPIPP1 SETP14 PDILT RP11-20O24.4 RP11-475C16.1 ZMYND19 HEBP2 RPL24P7 RPL32P34 RP11-534L20.4 MRPS34
ADAM5 CTB-47B8.1 NOC4L MOCS3 NAA16 ENO3 HOXC6 KRT18P63 ZNF124 RP11-259F16.3 NME2P1 VPS11 VSTM4 CTB-60B18.10 RPL30P4 CTB-88F18.3 ATP5PDP1 DDX20 RP11-259P15.1 SNRPEP3 RP5-928E24.4 BICD2 HOXD9 RPL31P49 RPS12P21
CTD-2521M24.4 NAA10 ANXA2 ROCK1 TRAPPC2B NDUFAB1 SMIM31 COX7CP1 ADIRF CTC-232H10.1 CDKN2A ZWILCH SIAH2 RP11-235D19.4 SPR RPL23AP8 SLC25A5 RP11-680L20.1 SUB1P1 MGMT RP11-23J9.6 SMIM26 INAFM1 DNAJC21 IPO8P1
EIF3I EEF1B2P1 CTD-2248H3.1 RP11-364B6.2 AC006445.6 CTD-2287O16.1 RPS12P28 RPL36AP43 RP11-301G23.1 HOXB8 HTATIP2 VPS9D1 PTMAP2 ZNF286A MTMR12 RPSAP10 HOXB9 NDUFS5P3 RP11-466H18.1 EMC6 CHCHD2 RPSAP29 BAG2 CTD-2510F5.6 CDH18
TYW5 SETP2 RP4-595K12.1 RPL17P44 SNX33 RP11-345J4.6 TMEM240 WWTR1 SLX9 HLA-DRB8 ARSJ RP11-889L3.1 TYW3 RP11-452G18.2 NME2 RP11-315D13.1 AC074367.1 FBXL6 MOGAT3 FAM43A TNFRSF10A RPSAP43 EPHA8 GLIS2 HOXC9
SLX9P1 RP11-34P1.4 SHFL IL17RE KDF1 RPL9P7 CCT5 ATP1B3 RP11-627K11.1 RPSAP47 ARL14EP SETD7 RPL23AP65 PGLS AC008914.1 ANKS3 AL691477.1 RP11-352E6.2 CAV2 MUSK CDKN3 MRPS2 MTLN ZNF341 SUB1P4
RPL36AP13 DHCR7 CFDP1 MDH2 HNRNPA1P44 UBE2S RP11-941H19.1 RPL36AP21 MRPL9 HOMER2 RPL3P4 RP11-146N23.1 PTMAP3 RP11-365F18.1 RPSAP5 S100A10 HINT2 SPATA17 TIPARP RP11-488C13.1 OR7A19P AC021016.7 HSPB2 RP11-477G18.1 EID3
RP11-425L10.1 HOXC4 EIF1P7 CHCHD10 MFN2 NDUFA11 RP11-82H13.2 RP11-356M20.2 RP11-157F20.1 RP11-192C21.1 EPB41L1 C2CD4D HOXB3 TTC4P1 RPL32P1 RPL37AP8 SMIM13 PYCR1 SPATS2L ZNF3 RP1-292B18.1 VPS26BP1 PRR7 RPL9P25 ZC3H11B
HOXD8 PREB GTPBP8 GNG12 FBXW11P1 TMSB10P1 MRPL27 PRDX6 RP11-57C19.2 RP1-40G4P.1 CTC-329H14.1 ANKRD40 TEX13D RPL10P15 R3HDM2 TMEM54 HOXB2 RPS3P7 PTGES2 AC007969.5 RP11-681N23.1 TTC1 RFX1 RP11-864N7.2 RP13-130D24.1
RPL23AP77 RP11-169K16.8 ENPP7P1 CHP1 GAGE12B TFAP2A SNTB1 UCKL1 HOXC10 RPL23AP48 RP11-177A2.5 RPL23AP29 EEF1B2P2 MTRF1L CDC42EP1 AC020983.5 HOXA7 RPL5P28 CYB5B LRRC59 CEP55 RPL7AP7 AC104308.2 ZNF629 RP11-454H13.1
HOXA3 OR6K1P PHB1 PSMG1 EEF1B2 SAC3D1 S100A16 ASNSP4 HOXB5 RRP8 UHRF2 RP11-221H10.2 GUCY1B2 ELOCP2 RPL12P29 RPL3P9 RTKN2 GRWD1 PTCHD3P1 APRT CC2D1B RPS12 RP3-476K8.4 HOXA5 RP11-129B9.1
AC005480.1 HOXB6 MRM3 KLHL30 RPS12P27 HOXD3 RPS10P27 DMWD NDUFS6 TM4SF18 DHX40 ZBTB45P2 BLACE RP11-371A22.1 EGLN3 AKIRIN2 RPL35P1 RP11-530N7.2 SHISAL1 ZMAT3 RPL24P2 SLC25A32 KRI1 ZNF132
